# FOXQ1 (forkhead box Q1)

Organism: Homo sapiens
Source: ChEA3 tissue library, fibroblast
Content: genes co-expressed with the factor in samples of this tissue

Co-expressed genes (300):
FOXF2, PKIG, ZFP36L2, ANGPTL2, DNAAF11, ZFP36L1, OAF, FOSB, PRDM1, NR0B1, CD40, TCIM, RP11-468E2.4, TWIST1, NDUFB4P3, AL357140.1, RAB3IL1, CHST15, NOD2, SERPING1, TWIST2, APCDD1, CEBPB, ZFP36, EPSTI1,
ZBTB7A, IGLV3-1, CIR1P2, ANKRD29, IL6R, GUCY1A1, PDPN, UBALD2, MASP1, CD63, SECTM1, RP11-10I6.2, C11orf96, RP11-106J23.1, AEBP1, EMILIN2, REPS2, MMP11, POU2F2, HLA-DPB1, IER5L, CDH16, GRIP2, RSPH9, JUND,
SOX12, GLIS3, HOXD11, OSR2, NACA4P, SOCS3, ANTXR1, HACD4, FYCO1, IL18BP, ADIRF, PTPN18, JUN, RP11-345P4.6, TNFSF12, ELL, PRICKLE4, COL10A1, WASHC2C, TFAP2C, OLFML2B, RP11-466F5.6, TMEM98, CALCOCO2, HLA-E,
STAT2, FOS, CXCL13, EEF1GP1, RP11-355K23B.1, IFITM2, CX3CL1, JAK3, EGR3, ZNF37CP, RPS4Y1, SNX9, SNX22, TGFB3, BRICD5, PXK, TRNP1, ARID5B, PDE4A, CCR1, PRXL2C, RPS16P9, ISM1, STOM, SOST,
ATP6V1C2, XIRP1, ZHX2, XXBAC-BCX105D18.9, VEGFB, ZFHX3, HOXC12, RP11-51C14.1, GPNMB, MPHOSPH6, CYB561, RP11-574K11.31, PLXNC1, RP11-153M7.1, B2M, RPL36AL, HSPB3, CD109, IGHV3-13, ATF3, ZCCHC14, HEBP2, UBD, STRA6, STUM,
U82670.9, BARX1, SLAMF8, RNASE4, CIMAP1B, ZFPM1, IFI16, MME, RP11-288E14.2, RAP2B, BHMT2, PRRX1, RASL12, SHOX2, PNRC1, MFAP2, ARNT, FAM20A, LCP2, HES1, ADH5, RASD1, HEY2, TYMP, CRISPLD2,
HOXA11, RUNX2, HSPA8P19, BMP8B, SQOR, IL1R1, TEN1-CDK3, HOXC9, MMP19, RP11-196I18.3, SLC24A2, RPS28, GBP2, DTX3L, NOTUM, RAB31, PPP1R3G, SERPINB1, DOC2A, ATP5MC2P3, NPRL3, ARMC9, CTD-2267D19.4, IFITM1, CAMLG,
MFHAS1, FBLN7, SEMA4A, GPR37L1, FMO1, ZNF395, S100A8, CTSB, OR2I1, RPL5P17, FAM20C, OPTN, MTSS2, SLC49A3, XXBAC-BPG116M5.17, S100A4, NR4A3, DENND2B, ORAI1, GLDN, RP11-478H16.1, IGHV4-4, CEBPD, RPL23AP77, ERG28,
CYP7B1, BRD4, PLP2, RUNX1T1, HLA-F, MAMDC4, NFIL3, RPL36AP41, WBP1L, DLL1, RAD9A, NQO1, RP11-9D8.1, NUMBL, IFI30, FOXL2NB, TEX101, DLEC1, TAPBP, GALNT15, HOXC10, TOB2, EMILIN3, MMP13, KIAA1217,
MGMT, CXCL17, KLKP1, ARID5A, NR4A1, ZNF618, FOXL2, BORCS5, PTPRE, EGFL6, FMOD, FTLP5, WIPF1, MAF, TMEM255B, RNF144A, USP8, SHH, CCR10, CDC42P3, TMEM268, SCN1B, EGR1, C1QTNF2, TXN,
IGLV3-25, GLRXP3, ENPEP, IRF2BP2, RPL7P61, UTY, URGCP-MRPS24, NDUFA5P6, COL6A5, ABHD17C, LGALS9, MRC1, TENT5C, RNASE7, MXRA5, P2RY11, HSPB2-C11orf52, CUEDC1, PARP9, PRXL2A, TDO2, NKD1, C2, CSTB, MBD2,
ZNF619P1, KDM6B, BLOC1S1, TNFSF10, RPSAP53, CTSS, SDHAF2, GRID1, FTH1, PTGR3, MORF4L1P6, PLXDC1, TBX3, RP11-111F16.2, ZDHHC14, IQCF2, CACYBPP2, GLI3, RPP25, DUSP7, AHRR, AKR1B1, PTGFR, PCGF2, PAQR5
